Organism: Homo sapiens
Source: Enrichr library Azimuth 2023
Set type: marker genes of a cell type
Resource: https://azimuth.hubmapconsortium.org/

Genes (9):
- ANXA3 (annexin A3)
- ARHGAP6 (Rho GTPase activating protein 6)
- CMTM5 (CKLF like MARVEL transmembrane domain containing 5)
- GP9 (glycoprotein IX platelet)
- LTBP1 (latent transforming growth factor beta binding protein 1)
- RBPMS2 (RNA binding protein, mRNA processing factor 2)
- SELP (selectin P)
- SPX (spexin hormone)
- WFDC1 (WAP four-disulfide core domain 1)

Set: Bone Marrow-L2-Progenitor Megakaryocyte
